# CTCF 33576154 ChIP-Seq Human PerigastricLN ProstateCancer

Organism: Homo sapiens
Source: Enrichr library ChEA 2022
Set type: target genes near binding peaks of a transcription factor in ChIP experiments
Resource: https://maayanlab.cloud/chea3/

Genes (2328):
A2ML1, AAAS, AANAT, AARS2, AASDHPPT, ABCA1, ABCA2, ABCA3, ABCC12, ABCC5, ABCD4, ABHD14B, ABHD6, ABLIM3, ABR, ABT1, ABTB2, ACBD4, ACE, ACHE, ACIN1, ACOX1, ACSM1, ACSS2, ACTB,
ACTL10, ADAM11, ADAM15, ADAMTS17, ADAMTSL1, ADAMTSL2, ADAMTSL5, ADCK5, ADCY4, ADGRB2, ADGRD1, ADNP, ADORA2B, ADPGK, ADRA2A, ADRA2B, ADRM1, ADSL, ADSS1, AFAP1L2, AFTPH, AGBL3, AGO2, AHCY, AHCYL1,
AHCYL2, AHNAK2, AHSA1, AHSG, AJUBA, AKAP12, AKAP8, AKR1B15, AKR1D1, ALAD, ALAS1, ALCAM, ALG1, ALG10, ALG10B, ALG5, ALKAL2, ALKBH1, ALKBH2, ALOXE3, ALPL, AMER1, AMFR, AMHR2, AMPD2,
AMZ1, ANAPC5, ANKAR, ANKLE1, ANKRD10, ANKRD13B, ANKRD17, ANKRD2, ANKRD24, ANKRD31, ANKRD36, ANKRD36B, ANKRD39, ANKRD40CL, ANKRD46, ANKRD50, ANKRD52, ANKRD6, ANKRD62, ANKS6, ANO3, ANP32B, ANP32E, ANTXR1, ANXA2R,
AOC2, AP1G2, AP2A2, AP3M2, AP5B1, AP5S1, APBB1, APBB2, APEH, APMAP, APOA5, APOB, APOBEC4, APOE, APOL2, APOO, APP, APRT, AQP6, AQP7, AQR, ARAP1, ARAP3, ARFGAP2, ARFRP1,
ARG2, ARHGAP11B, ARHGAP27, ARHGAP39, ARHGDIA, ARHGEF12, ARHGEF17, ARHGEF2, ARHGEF40, ARID2, ARL4A, ARL6IP1, ARL8B, ARMC12, ARMC5, ARMC7, ARPC3, ARRDC2, ARRDC3, ARSA, ARSG, ART4, ARTN, ASB2, ASB6,
ASCL5, ASF1B, ASGR1, ASH1L, ASIC1, ASMTL, ASNSD1, ASTL, ATAD2B, ATAD3A, ATAT1, ATF1, ATF4, ATF6B, ATF7IP, ATG101, ATG13, ATG16L1, ATG16L2, ATL3, ATMIN, ATN1, ATP1B3, ATP2C1, ATP5F1D,
ATP5MC2, ATP8B2, ATP8B4, ATR, ATXN3, ATXN7L3B, AVPR1A, AXDND1, AXIN2, AZIN1, B3GALNT2, B3GAT2, B3GLCT, B4GALT4, B9D1, BACE2, BACH1, BAIAP2L1, BAIAP2L2, BARX2, BASP1, BATF3, BAZ1B, BAZ2A, BBC3,
BBS4, BCAS4, BCL2L1, BCL6, BCL6B, BCL7C, BCO2, BCR, BDNF, BEND3, BEND6, BICD2, BICDL2, BIRC2, BLVRB, BMF, BMP1, BNIP1, BNIP2, BOD1, BOLA3, BPIFB1, BPTF, BRD2, BRF2,
BRPF3, BRSK1, BRWD3, BYSL, C1GALT1, C1QBP, C1QC, C1QL4, C1QTNF1, C1QTNF6, C1R, C1RL, C1S, CA11, CA13, CA14, CA2, CAB39, CABP1, CACNA1A, CACNA2D1, CACNB3, CACTIN, CACYBP, CALB2,
CALCB, CALM1, CALR, CAMTA2, CANX, CAPN2, CAPZA2, CARM1, CARMIL1, CASKIN2, CASP6, CASP8, CATSPERD, CATSPERG, CATSPERZ, CAV1, CBFA2T3, CBL, CBLL1, CBLN2, CBX4, CBX6, CC2D2A, CCDC107, CCDC124,
CCDC142, CCDC144A, CCDC149, CCDC175, CCDC177, CCDC190, CCDC3, CCDC42, CCDC59, CCDC66, CCDC71L, CCDC73, CCDC80, CCDC83, CCDC85A, CCDC88C, CCDC97, CCL1, CCN3, CCNB3, CCNDBP1, CCNL1, CCNYL1, CCR10, CD14,
CD160, CD164, CD300LG, CD6, CD72, CD8A, CD9, CD96, CDAN1, CDC37, CDC42BPG, CDC42EP1, CDC42EP2, CDC42EP4, CDC50B, CDC5L, CDC73, CDH1, CDH22, CDH23, CDH24, CDHR3, CDK14, CDK17, CDK18,
CDK3, CDK5RAP3, CDK6, CDK9, CDKL4, CDKN1A, CDKN2B, CDON, CDS2, CDYL, CEACAM1, CEACAM3, CEACAM5, CEACAM6, CEACAM8, CEBPA, CEBPB, CEBPD, CEBPE, CELF1, CELF5, CELSR3, CEMIP, CEMIP2, CENPM,
CENPN, CENPS, CENPS-CORT, CENPX, CEP70, CERCAM, CES3, CFAP45, CFAP46, CFAP65, CFD, CGRRF1, CHCHD10, CHD1L, CHD9, CHIT1, CHMP6, CHMP7, CHODL, CHPF, CHRNE, CHST13, CHST2, CIAO3, CIDEB,
CIRBP, CISD3, CITED2, CIZ1, CKB, CLCF1, CLDN1, CLEC11A, CLIP1, CLK3, CLOCK, CLPB, CLPX, CLTA, CLTB, CLU, CLUH, CLUL1, CNEP1R1, CNIH1, CNNM2, CNOT10, CNOT11, CNPY4, CNTFR,
COG2, COIL, COL12A1, COL13A1, COL14A1, COL1A1, COL1A2, COL23A1, COL26A1, COL8A2, COMMD2, COMMD5, COMT, COMTD1, COQ10A, CORIN, CORO1C, CORO6, COX14, COX6A1, COXFA4L2, CPED1, CPNE2, CPNE5, CPNE7,
CPNE8, CPSF1, CPSF4, CPZ, CR2, CRABP2, CRBN, CREB3L1, CREB3L4, CREBZF, CRELD1, CREM, CRH, CRKL, CRLF3, CRTAM, CRY1, CRYM, CRYZ, CSF3, CSGALNACT1, CSHL1, CSK, CSMD3, CSPP1,
CSRNP2, CTDSP1, CTHRC1, CTSO, CTXN1, CUL5, CUTA, CUX1, CUX2, CYB561D1, CYB5A, CYC1, CYP1B1, CYP46A1, CYP51A1, CYP7B1, CYREN, DAB1, DAGLA, DAGLB, DAND5, DAO, DAPK2, DARS2, DCAF1,
DCAF11, DCDC2, DCLRE1B, DCN, DCPH1, DCTN1, DCTPP1, DCXR, DDAH1, DDAH2, DDIT4, DDX18, DDX21, DDX23, DDX27, DDX47, DDX55, DECR1, DECR2, DEF6, DEK, DENND4B, DENND6B, DENR, DEPTOR,
DESI2, DGAT1, DGKZ, DHRS13, DHRS2, DHRS7B, DHX16, DHX30, DHX34, DHX8, DIAPH1, DIDO1, DIO2, DIP2B, DLD, DLEC1, DLK2, DLX2, DLX3, DMAC2L, DMKN, DMTN, DNAAF2, DNAAF3, DNAJC11,
DNAJC22, DNER, DNLZ, DNM1, DNM2, DNMBP, DNMT3A, DNMT3B, DNPEP, DNPH1, DOCK3, DOCK4, DOK2, DOP1A, DPEP2, DPH7, DPP3, DPP8, DPP9, DPY19L1, DPYS, DPYSL3, DPYSL5, DRC12, DRC4,
DRC8, DRD1, DSCAML1, DST, DTL, DTWD2, DTX4, DUSP1, DUSP10, DUSP11, DUSP13B, DUSP16, DUSP23, DUSP7, DVL1, DYNC1LI2, DYNLL1, DYRK3, DYRK4, EARS2, ECE2, ECI1, ECT2L, EDAR, EDN1,
EEF1D, EEF2, EEIG2, EFCAB11, EFHD1, EFNA3, EFNB1, EFNB2, EGR1, EHD1, EHD2, EHMT2, EI24, EID2, EID2B, EIF2B4, EIF2B5, EIF2D, EIF2S1, EIF2S2, EIF3F, EIF3G, EIF3H, EIF4A2, EIF4A3,
EIF4E3, EIF4ENIF1, EIF5, EIF5B, ELAVL3, ELF2, ELF3, ELF5, ELFN2, ELK4, ELMO1, ELMO3, ELN, ELP5, EME2, EML2, EML3, ENDOU, ENOSF1, ENPP3, ENTPD4, EOMES, EPB41L1, EPB41L4B, EPC1,
EPHA4, EPHA6, EPHB3, EPHB6, EPHX1, EPN2, EPRS1, EPS8L2, ERBB3, ERCC1, ERCC4, ERCC5, ERGIC1, ERH, ERI2, ERLIN2, ERMN, ERP29, ESAM, ESCO1, ESPNL, ESR2, ESRP1, ESRRA, ESS2,
ESYT1, ESYT2, ETFBKMT, ETHE1, ETS2, EVI5L, EXD1, EXOG, EXOSC6, EZH1, FAAH, FAAP20, FABP6, FAF2, FAIM, FAM133B, FAM156A, FAM171A1, FAM171A2, FAM178B, FAM220A, FAM222A, FAM241B, FAM32A, FAM3C,
FAM50B, FAM89B, FARP1, FASN, FBRS, FBXL15, FBXL19, FBXO11, FBXO34, FBXO43, FBXW5, FCHSD2, FCRL6, FDFT1, FDX1, FEM1A, FERMT3, FES, FGD3, FGF1, FGF18, FGF7, FGF8, FGL1, FHL2,
FIBP, FIS1, FITM2, FJX1, FKBP14, FKBP15, FKBP3, FKBPL, FLNA, FLNB, FLT1, FLT3LG, FLVCR2, FLYWCH2, FMNL3, FMO4, FNTB, FOSL2, FOXA1, FOXA3, FOXD2, FOXJ2, FOXK1, FOXK2, FRAT2,
FRMD6, FRS3, FRYL, FSIP2, FTCD, FUCA1, FXN, FXYD3, FYB1, FYB2, FYTTD1, FZD5, GAA, GABPB2, GABRB1, GAD1, GADD45B, GADD45G, GAL3ST3, GALK1, GALNT16, GALNT4, GAMT, GAR1, GAS2L1,
GASK1B, GATA2, GATAD1, GCDH, GCH1, GCLC, GCLM, GDF5, GDF7, GDNF, GDPD1, GDPD5, GET1, GFM1, GGA1, GGACT, GH1, GH2, GHDC, GHITM, GINS4, GLI1, GLIPR1L1, GLIS2, GLOD5,
GLTP, GLTPD2, GMIP, GNAI2, GNAT1, GNPDA1, GNPTAB, GOLT1A, GORASP2, GOSR1, GOT2, GPER1, GPHN, GPN3, GPR108, GPR142, GPR156, GPR160, GPR162, GPR3, GPRC5B, GPSM3, GPX4, GRAMD1A, GRAMD1C,
GRB2, GRIK4, GRIN2C, GRIN3B, GRK2, GRK5, GRM4, GRM8, GSE1, GSPT1, GSTA4, GSTZ1, GTF3C2, GTSE1, GYG1, GYS1, H1-10, H2AZ1, H2AZ2, H2BC5, H4C2, HAO2, HAS2, HAS3, HAX1,
HBEGF, HBQ1, HCAR1, HCN2, HCRTR2, HDAC10, HDDC3, HDLBP, HEBP2, HEPACAM2, HEPH, HERC5, HES1, HES2, HES3, HEXIM1, HEY1, HGFAC, HIC1, HIF1AN, HINT3, HIP1, HIPK3, HLA-DMA, HLCS,
HM13, HMGCS1, HNF4G, HNRNPDL, HNRNPLL, HNRNPUL1, HOOK2, HOXB13, HOXB5, HOXC10, HOXC5, HOXD12, HPCAL1, HPX, HROB, HS1BP3, HSD17B14, HSD17B6, HSD3B7, HSPA2, HYAL2, HYOU1, IBA57, ICAM1, IDH1,
IDNK, IDUA, IER2, IFI16, IFI35, IFT122, IFT22, IFT38, IFT46, IGF1R, IGF2, IGFBP3, IGFBP4, IGFBP6, IGSF10, IGSF11, IGSF8, IL17RD, IL1R2, IL20, IL36R, IL6R, IMPDH2, INF2, INHBE,
INKA2, INPP5J, INSL6, INTS1, INTS4, INTS8, IPO4, IPO9, IPPK, IQCN, IRF9, IRGM, IRS1, IRS2, ISCU, ISG20L2, ITFG2, ITGA1, ITGA10, ITGA4, ITGA8, ITGA9, ITGB2, ITPK1, ITPR2,
JAG1, JAKMIP3, JPT2, JRK, JUP, KALRN, KANK1, KANSL3, KAT5, KAT7, KATNBL1, KAZALD1, KAZN, KCNB1, KCND2, KCNE1, KCNE2, KCNH1, KCNJ11, KCNJ2, KCNK7, KCNMA1, KCNT1, KCTD15, KCTD6,
KDELR1, KDM1B, KDM2B, KDM3B, KDM6B, KDM7A, KHK, KHNYN, KIAA0319, KIAA1549, KIAA1671, KIAA1755, KIF14, KIF17, KIF1B, KIF21A, KIF22, KIF26A, KIF26B, KIF3A, KIF7, KIFAP3, KIFBP, KIFC1, KIFC2,
KIFC3, KLC2, KLC3, KLF1, KLF10, KLF15, KLF6, KLHDC10, KLHDC8B, KLHDC9, KLHL18, KLHL22, KLK10, KMO, KMT2A, KMT2B, KMT2E, KPNA1, KPNA3, KRT8, KRTAP5-5, KRTCAP2, L2HGDH, L3HYPDH, LACTB2,
LAMB2, LCOR, LDLR, LETM2, LETMD1, LGI4, LGR6, LHPP, LIG1, LIMCH1, LIMD1, LIMK2, LIMS1, LIMS2, LIN7B, LINGO1, LKAAEAR1, LLGL2, LMOD3, LMTK2, LOC391322, LOC93622, LONRF1, LOXHD1, LPCAT3,
LPCAT4, LPGAT1, LPIN1, LPIN3, LPO, LPXN, LRATD1, LRATD2, LRCH1, LRCH4, LRIG1, LRIG2, LRP10, LRP11, LRRC14, LRRC23, LRRC36, LRRC37A3, LRRC37B, LRRC43, LRRC49, LRRC4C, LRRC58, LRRC59, LRRC73,
LRRC9, LRRD1, LRRK1, LRRN3, LRWD1, LSG1, LSM11, LSM4, LSM5, LSR, LTB, LTBP2, LTBP4, LUC7L2, LY6G5C, LYRM9, LYSMD3, LZTS2, MAF, MAFA, MAGEL2, MAGIX, MAN1C1, MAN2A2, MAN2C1,
MAP2, MAP2K3, MAP2K7, MAP3K13, MAP3K14, MAP3K19, MAP3K4, MAP3K5, MAP4K5, MAP7, MAPK11, MAPK14, MAPK1IP1L, MAPK3, MAPK8IP3, MAPK9, MAPKAPK3, MAPT, MARCHF2, MARCHF3, MARCHF5, MARCKS, MARK2, MARK3, MARS1,
MAST1, MATN2, MAU2, MB, MBTPS2, MC3R, MCM10, MCM7, MDGA1, MDK, MEAF6, MEAK7, MECOM, MED13, MED15, MED4, MEGF10, MEI1, MELTF, MERTK, MESP1, MESP2, MEST, MET, METAP1,
METTL23, METTL5, MGAT5B, MGRN1, MICA, MICAL3, MICALL1, MICB, MIDN, MIEN1, MINPP1, MIPEP, MIS18BP1, MISP3, MITD1, MKNK2, MKRN1, MKRN2, MLF2, MLH1, MLLT11, MLST8, MLXIP, MLXIPL, MMP17,
MMRN1, MMS19, MND1, MOB3A, MOB3B, MON1A, MORN3, MPC1, MPLKIP, MPP2, MPV17, MPV17L2, MPZL1, MRM1, MRO, MROH5, MRPL11, MRPL17, MRPL23, MRPL34, MRPL38, MRPL39, MRPL4, MRPL42, MRPL51,
MRPS12, MS4A6E, MS4A8, MSL3, MSMO1, MTCH2, MTERF1, MTF1, MTFR1, MTMR1, MTMR3, MTMR4, MTMR6, MTMR9, MTRES1, MTSS2, MTUS1, MUC1, MUCL1, MUS81, MXI1, MYC, MYCL, MYEOV, MYH7B,
MYL6, MYLIP, MYLK, MYLK4, MYO15B, MYO1B, MYO1D, MYO1F, MYO5B, MYO6, MYO7A, MYOCD, MYOF, MYOG, MZT2B, N4BP2, NAA50, NABP2, NAE1, NAPA, NAT1, NBN, NBPF1, NBR1, NCAM2,
NCAPG2, NCBP2AS2, NCBP3, NCEH1, NCKIPSD, NCOA2, NCOA3, NCOA4, NCOR2, NDRG1, NDST3, NDUFA7, NDUFAB1, NDUFAF3, NDUFAF4, NDUFAF6, NDUFB10, NDUFB6, NDUFB7, NDUFV1, NECAB2, NECTIN1, NECTIN2, NEDD4L, NEK5,
NELFA, NEMF, NES, NETO2, NEURL3, NFASC, NFATC1, NFATC4, NFE2, NFE2L2, NFIB, NFKB2, NFKBIE, NGDN, NGFR, NHEJ1, NHLRC1, NINL, NIP7, NIPSNAP2, NKIRAS2, NLE1, NLGN1, NLRX1, NMB,
NME1, NME2, NMUR1, NOB1, NOC3L, NOG, NOL11, NOL6, NOL7, NOL9, NOM1, NOMO1, NOP53, NOTUM, NPAS1, NPAS3, NPBWR1, NPC1, NPDC1, NPFF, NPPC, NPR1, NPR2, NPTX1, NPY1R,
NQO2, NR1H3, NR2F1, NR4A1, NR6A1, NRBP2, NRN1L, NRXN1, NRXN2, NSD2, NSFL1C, NT5C, NTHL1, NTMT1, NTNG1, NTRK1, NUB1, NUDT16, NUDT17, NUDT3, NUDT4, NUDT8, NUP205, NUP43, NUTM1,
NXF1, NXN, NXPH3, NXT1, NYAP1, OCEL1, ODR4, OGA, OGG1, OIP5, OLFM1, OLFM2, OPCML, OPN5, OR2H2, OR2L13, OR2T1, ORAI1, OS9, OSBP2, OSBPL6, OSGEPL1, OSGIN1, OTUD3, OVCH2,
OXTR, P2RY11, P3H4, P4HA1, P4HB, P4HTM, PABPC1, PABPC4, PACS1, PAFAH2, PAG1, PAGR1, PAK6, PALD1, PAN2, PAN3, PARL, PARM1, PARP1, PARP14, PARP16, PATZ1, PCBD2, PCDH12, PCDH7,
PCDH8, PCDHA10, PCDHA3, PCDHA4, PCDHAC1, PCDHB10, PCDHB12, PCDHB13, PCDHB2, PCDHB3, PCDHB4, PCDHB5, PCDHGA1, PCDHGA2, PCDHGB1, PCDHGB2, PCLO, PCNA, PCNP, PCNX1, PCP4, PDE2A, PDE4A, PDE5A, PDGFRL,
PDIA6, PDIK1L, PDK2, PDLIM7, PDPK1, PDRG1, PDS5A, PDS5B, PDZD9, PDZRN3, PEAR1, PEG10, PENK, PERP, PES1, PEX10, PEX26, PEX5, PFDN4, PFKFB2, PFKFB3, PFKFB4, PFKL, PGAP2, PGBD2,
PGLS, PGM2L1, PGP, PHF12, PHLDA2, PHTF2, PI4KB, PIEZO1, PIGC, PIGH, PIGO, PIGV, PIGZ, PIK3CA, PIK3R1, PIM1, PIM2, PINK1, PINX1, PIP5K1C, PIR, PITPNC1, PITPNM1, PITPNM3, PIWIL1,
PKN3, PKNOX2, PLA2G1B, PLA2G4C, PLA2G7, PLAC8, PLB1, PLCB1, PLCB3, PLCD3, PLCH1, PLCL1, PLCL2, PLD6, PLEC, PLEKHA6, PLEKHA8, PLEKHG2, PLEKHG4, PLEKHG5, PLEKHH1, PLEKHH3, PLEKHJ1, PLK3, PLRG1,
PLXDC1, PLXNA2, PMEPA1, PMPCB, PNPLA2, POC1A, POC1B, POC1B-GALNT4, POLG2, POLQ, POLR1A, POLR2C, POLR2H, POLR2J, POLR2J3, POLR2L, POLR3A, POLR3B, POLR3E, POM121L2, POMK, POMT2, POP5, POP7, POU2F1,
POU2F3, PPARD, PPDPF, PPEF2, PPFIA3, PPFIBP2, PPIF, PPIL4, PPM1F, PPM1J, PPOX, PPP1CB, PPP1R12B, PPP1R13L, PPP1R3B, PPP1R3E, PPP1R9B, PPP2CB, PPP2R5A, PPP2R5B, PPP5C, PPP6R1, PPP6R2, PPRC1, PPY,
PRAME, PRDM4, PRDM8, PRDX6, PREP, PREX1, PRICKLE1, PRIM2, PRKAB2, PRKACA, PRKAG2, PRKCH, PRLR, PRMT1, PRMT3, PRMT5, PRND, PRPF18, PRPF6, PRPH, PRPSAP1, PRSS12, PRSS27, PRSS56, PRUNE1,
PRUNE2, PSD3, PSD4, PSG9, PSIP1, PSMB7, PSMB9, PSMC3IP, PSMD1, PSMD11, PSMD3, PSMD6, PSMD9, PSME3, PSME3IP1, PSMG2, PSORS1C2, PSTK, PTDSS2, PTGR1, PTK2B, PTK6, PTMA, PTPA, PTPN23,
PTPRF, PTPRT, PUS10, PVRIG, PXK, PXMP2, PXN, PXYLP1, PYGO2, PYM1, PYROXD1, QRFP, QRICH1, QTRT1, R3HCC1, RAB13, RAB27A, RAB2B, RAB32, RAB5IF, RAB8A, RABAC1, RABGGTA, RAC3, RAD51D,
RAD52, RADIL, RAI1, RALGDS, RAMP1, RAMP2, RAPGEF1, RAPGEF3, RARS1, RASD1, RASGRP1, RASGRP2, RASL11A, RASSF5, RBBP5, RBCK1, RBFA, RBM15B, RBM17, RBM19, RBM22, RBM23, RBM45, RBM48, RBM4B,
RBMS3, RBPMS, RCAN1, RCC1, RCCD1, REEP4, RELT, REPS1, RERG, RET, RETREG2, RETREG3, REV1, REX1BD, REXO1, RFFL, RFPL2, RFXANK, RGL2, RGMA, RGMB, RGPD8, RGS20, RGS3, RGS6,
RGS9, RHOC, RHOF, RHOG, RHOQ, RHOT2, RHOU, RHOV, RILP, RILPL1, RINT1, RIPOR3, RMDN1, RNASE4, RNASE7, RNASET2, RND3, RNF123, RNF126, RNF14, RNF146, RNF150, RNF207, RNF214, RNF215,
RNF216, RNF224, RNF40, RNF43, RNF44, RNF7, RNH1, RNPEPL1, ROBO2, ROBO3, ROR2, RORC, RP9, RPAP3, RPEL1, RPGR, RPL10A, RPL11, RPL13, RPL18A, RPL22, RPL23, RPL24, RPL26, RPL27,
RPL29, RPL32, RPL36, RPL38, RPL5, RPLP2, RPN1, RPP14, RPP25L, RPP40, RPS14, RPS15, RPS19BP1, RPS20, RPS26, RPS29, RPS3A, RPS6KA5, RPS6KB1, RPSA, RPUSD1, RRAGB, RRBP1, RRP1, RRP9,
RSAD1, RTBDN, RTCB, RTKN, RTN1, RTN3, RTN4, RTN4R, RTN4RL2, RUFY2, RUNDC1, RUNX1, RUSC1, RXFP3, RXRB, SAAL1, SACK1D, SAE1, SAMD15, SAMD5, SAMTOR, SARNP, SART1, SAT1, SATB2,
SCAF11, SCAF8, SCAI, SCAND1, SCAP, SCARA5, SCGB1C1, SCGB2A1, SCN3A, SCN4B, SCN8A, SCNN1G, SCO2, SCRN2, SDC1, SDCBP2, SDK1, SEC14L5, SEC24B, SEC31B, SECISBP2, SELENOO, SELL, SEMA3B, SEMA3C,
SEMA3D, SEMA3F, SEMA4B, SEMA4C, SEMA4G, SEMA6A, SEMA6B, SEPHS2, SEPTIN10, SEPTIN9, SERHL2, SERPINI1, SERTAD1, SF1, SF3A3, SFRP4, SFTPA1, SFTPA2, SGF29, SGK1, SGPL1, SH2B1, SH2D6, SH3GL1, SH3GLB1,
SH3RF2, SH3RF3, SHB, SHOC1, SHPRH, SHROOM1, SIGLECL1, SIK1, SIRT4, SIRT5, SIRT7, SIX5, SLC11A2, SLC12A2, SLC12A3, SLC12A9, SLC16A1, SLC16A11, SLC16A3, SLC17A5, SLC17A7, SLC19A1, SLC20A2, SLC22A11, SLC22A23,
SLC22A5, SLC25A1, SLC25A22, SLC25A28, SLC25A37, SLC25A39, SLC25A45, SLC25A51, SLC26A5, SLC26A6, SLC26A9, SLC27A1, SLC27A5, SLC29A3, SLC2A10, SLC2A13, SLC30A1, SLC33A2, SLC35B1, SLC35B2, SLC35E4, SLC36A1, SLC37A4, SLC38A9, SLC39A13,
SLC3A2, SLC43A2, SLC4A5, SLC4A8, SLC5A5, SLC61A1, SLC9A1, SLC9A7, SLCO4A1, SLFN12L, SLIRP, SLIT3, SMAD4, SMAGP, SMARCC2, SMC3, SMC4, SMCO4, SMIM12, SMIM29, SMIM5, SMIM8, SMNDC1, SMOX, SMTN,
SMYD5, SNAI1, SNAP29, SNAPC4, SNAPC5, SNRPD1, SNRPE, SNX10, SNX16, SNX18, SNX19, SOCS1, SOCS2, SOCS3, SOD2, SORL1, SORT1, SOS1, SOST, SOX6, SPACA6, SPART, SPATA20, SPATA2L, SPDL1,
SPECC1, SPEF2, SPEG, SPG11, SPHK1, SPICE1, SPIN1, SPOCK1, SPP1, SPR, SPRY1, SPRYD4, SPSB2, SPTB, SPTBN4, SRCIN1, SRD5A3, SRGAP1, SRP9, SRRM3, SRRM4, SRSF3, SRSF5, SRXN1, SSH1,
SSH2, ST18, ST3GAL5, ST7, ST8SIA1, STAG1, STAG2, STAM2, STAMBPL1, STARD3, STAT6, STAU2, STEAP1, STIM1, STK10, STK17A, STK3, STMP1, STOML1, STPG1, STRIP1, STX16, STX3, STXBP3, STYK1,
SUCLA2, SUDS3, SUFU, SULF2, SUMO2, SUOX, SVIL, SYN3, SYNJ2, SYNM, SYS1, SYT17, SYT7, SYT8, SYTL3, TAB1, TACR2, TAF15, TAF1C, TAFA2, TAFA3, TAGAP, TAMM41, TAP1, TAP2,
TARP, TARS3, TATDN1, TBC1D14, TBC1D21, TBC1D23, TBC1D24, TBC1D5, TBC1D8, TBX1, TCERG1, TCF7L2, TCP11, TCTN3, TDRD3, TDRD7, TEDC1, TEKT4, TERF1, TESK1, TESK2, TEX264, TEX48, TFAP2A, TFEB,
TGFA, TGFB3, TGFBI, TGIF1, TGM2, TH, THAP11, THBS1, THPO, THRA, THRB, TIGD4, TIGD7, TIGIT, TIMCC, TIMM44, TIMM9, TINF2, TIPARP, TJP3, TKFC, TLCD1, TLCD3B, TLCD4-RWDD3, TLE1,
TLL2, TLR1, TLR5, TLR6, TLR9, TM7SF2, TM7SF3, TMBIM1, TMBIM6, TMC7, TMC8, TMCC2, TMED1, TMED2, TMEM109, TMEM121, TMEM141, TMEM14C, TMEM158, TMEM161A, TMEM170A, TMEM179B, TMEM184A, TMEM184B, TMEM192,
TMEM200B, TMEM219, TMEM242, TMEM260, TMEM263, TMEM266, TMEM267, TMEM44, TMEM65, TMEM92, TMEM95, TMPO, TMPRSS9, TMTC1, TMTC2, TNFAIP3, TNFAIP8L2-SCNM1, TNFRSF10D, TNFRSF13C, TNFRSF21, TNFRSF8, TNK2, TNNI2, TNNT2, TNS1,
TNS2, TNXB, TOLLIP, TOMM20L, TOMM22, TOMM40L, TOMM5, TOMM6, TOMM7, TONSL, TOPBP1, TOR2A, TP53I11, TP53I3, TPCN2, TPD52L1, TPD52L2, TPGS1, TPI1, TPM1, TPRA1, TPST1, TRABD2B, TRADD, TRAF4,
TRAF6, TRAM1, TRAPPC3, TRAPPC5, TREX1, TRIB1, TRIL, TRIM13, TRIM24, TRIM37, TRIM46, TRIM5, TRIM58, TRMO, TRPC4AP, TRPM5, TRPM6, TRRAP, TSC22D2, TSFM, TSHR, TSLIG3C, TSPOAP1, TSSC4, TTC19,
TTC21B, TTC3, TTC33, TTC5, TTL, TTLL1, TTLL12, TTN, TUBA1B, TUBB, TUBGCP2, TULP3, TUT1, TYRO3, TYSND1, U2AF1, U2AF2, UBA52, UBC, UBE2E3, UBE2G2, UBE2J2, UBE2L6, UBE2O, UBE2Q1,
UBE3A, UBE3D, UBFD1, UBQLN4, UBTD2, UBTF, UBXN2B, UGT1A5, ULBP3, ULK3, UNC45A, UNC5CL, UNC80, UNC93A, UNK, UNKL, UPK2, UQCC2, UQCR11, UQCRB, UQCRC1, UQCRC2, UROD, USB1, USF2,
USH1G, USO1, USP22, USP36, USP4, USP54, UST, UTP6, VARS1, VARS2, VASP, VAV2, VEGFA, VEPH1, VEZT, VMO1, VNN1, VOPP1, VPS13C, VPS13D, VPS18, VPS28, VPS35L, VPS36, VPS37A,
VPS37D, VRK1, VSIG10L, VTA1, WASF1, WDHD1, WDR18, WDR25, WDR38, WDR41, WDR70, WDR73, WIPF2, WNK1, WNT1, WNT11, WNT2B, WNT7B, WNT9A, WRAP53, WWOX, WWP1, XPNPEP1, XRCC5, XRN1,
XTBD1, XXYLT1, XYLB, YARS2, YBEY, YBX2, YDJC, YLPM1, YOD1, YPEL2, YTHDF2, YWHAG, YWHAH, YY1, ZAR1L, ZBBX, ZBP1, ZBTB16, ZBTB20, ZBTB22, ZBTB34, ZBTB39, ZBTB45, ZBTB7B, ZC3H10,
ZC3H6, ZC3H7A, ZCCHC4, ZDHHC18, ZFAND3, ZFAND5, ZFP36L1, ZFP36L2, ZFP90, ZFP91, ZFY, ZIM2, ZMYM2, ZMYND10, ZNF121, ZNF140, ZNF185, ZNF20, ZNF212, ZNF219, ZNF250, ZNF251, ZNF256, ZNF266, ZNF268,
ZNF274, ZNF280B, ZNF3, ZNF329, ZNF335, ZNF341, ZNF343, ZNF346, ZNF354A, ZNF383, ZNF385D, ZNF395, ZNF398, ZNF423, ZNF425, ZNF442, ZNF462, ZNF48, ZNF491, ZNF511, ZNF540, ZNF554, ZNF568, ZNF581, ZNF582,
ZNF587B, ZNF593, ZNF598, ZNF616, ZNF618, ZNF639, ZNF668, ZNF672, ZNF687, ZNF692, ZNF706, ZNF74, ZNF763, ZNF768, ZNF772, ZNF783, ZNF821, ZNF839, ZNF843, ZNHIT2, ZNRF1, ZNRF2, ZPBP, ZSCAN2, ZSCAN31,
ZW10, ZYX, ZZZ3

Study: PMID:33576154
